microRNA set: protein-containing complex assembly involved in synapse maturation (GO:0090126)
Species: Mus musculus
Database: miEAA, GO Annotations indirect mature

microRNAs (8):
mmu-miR-129-5p, mmu-miR-592-5p, mmu-miR-297b-5p, mmu-miR-136-5p, mmu-miR-297c-5p, mmu-miR-758-3p, mmu-miR-669n, mmu-miR-297a-5p
